PNLIPRP2 (Homo sapiens): relations recorded in MSigDB transcription factor motif sets

PNLIPRP2 has its expression controlled by ESR1; FOXO3; FOXO4; GATA1; GATA3; MYOD1; SRY; TCF3.